HP_DECREASED_SPECIFIC_ANTI_POLYSACCHARIDE_ANTIBODY_CONCENTRATION
Homo sapiens, MSigDB 2026.2.Hs, Human Phenotype Ontology

Decreased specific anti-polysaccharide antibody concentration. The presence of normal overall immunoglobulin levels with deficiency of specific immunoglobulins directed against bacterial polysaccharides. [https://orcid.org/0000-0002-0736-9199]

Exact source: HP:0002848

Members (17):
WAS, FASLG, IGKC, COG6, CBLB, TOP2B, CD81, FAS, MAGT1, CR2, ZAP70, IGHG2, TNFRSF9, CASP10, CTPS1, PIK3CD, IL2RA
